SNGM
Homo sapiens, Harmonizome dataset CCLE Cell Line Gene Expression Profiles

Set type: cell line
Association: gene-cell line associations by differential expression of gene across cell lines
Measurement: gene expression by microarray

High expression (265):
SH3GL3 ZNF558 RNF215 BFSP1 NOSTRIN ERFE NFAT5 MALT1 DRC10 LOC285768 CYREN APP LRRC61 ZNF19 NEURL3 ADAMTS9 PTH2 C15orf62 PRAG1 CCDC198 INTS12 ABCA7 C19orf73 ZNF250 TMIE
NSD1 KLHDC9 PLEKHA1 SMARCAL1 HDDC2 ENKD1 ATP1A2 RFNG ACOT9 FAM110C RBFOX3 FGF9 EN2 OGFRL1 SLC6A12 DBNDD1 PSORS1C3 NAPEPLD KITLG FAM169A SGPP2 ARSL KLHL31 PPM1H URB1-DT
PNPLA4 DSCAML1 PCAT6 SALL1 WHAMM WDR93 PJVK SMPDL3B CRYM ANKRD2 FRA10AC1 LCA5 PAQR5 CYS1 FOXF2 RAB9A CDKL3 ARHGEF28 RASIP1 LRRN4 LRRC23 SYNPO2L SLC60A2 ACTMAP KAZN
NUAK2 EDAR TEKT2 PTPRD GUCA1C C19orf18 PROSER2 TIMD4 RIBC1 LOC100506405 FRMD4A PAX2 PYCR1 FBXL14 DALRD3 LOC389906 TMEM232 JADE3 CCDC30 BTBD7 C6orf52 COL18A1 CYP3A5 CASQ1 ANAPC16
ZNF319 PARD3 SPACA9 SPATA17 NAPSA RILPL1 TESMIN TSC22D1 DNAJC24 PAK6-AS1 ARG2 LOC100505650 GARIN5A TMEM37 SNHG12 SPSB2 FOXJ1 FARP1 PAX6 AXIN1 PTK7 FAAP20 PREX2 RFK FLYWCH1
BEAN1 ALPK3 RSPH14 ZSCAN32 TNFRSF19 ZNF599 MTA2 AMOTL2 RWDD2A CFAP263 LOC100507291 VPS37D ADRA2C CEBPD TMEM128 MTHFD1L ECI1 SAXO4 SLC2A3 TLL2 ZNRF3 STAMBP LOC100506548 LOC728730 COX18
GUCA1B MARVELD2 PHLDA3 CSF2RA DYNC2LI1 DCP1B FAT1 TMEM63B PDE6A CDKN1A AHI1-DT HOXA11 LARGE1 ZNF320 PLAU ZNF473CR ZNF627 MID2 AGAP1 HSPG2 EPHA4 MFHAS1 HNRNPL LOC100506258 PRTG
SEMA3C MST1L CAPN14 HOXA-AS3 GZMM PTCHD4 AHSG RPUSD3 LOC100506014 TRAV30 HOXA2 LINC00488 DMGDH ABCA3 PCK2 ELP4 CNPY1 FNDC11 NT5DC3 BICC1 LARGE2 CLDN1 PRRT1 CDH16 METTL5
CCM2L C1RL HOXB7 CYP3A7 MMP26 BEND7 PHYHD1 ZIC2 LGALS8-AS1 CIB4 GTPBP2 TMEM219 WDR91 SQOR CLMN ZBED2 QNG1 MYO5B LAMC1 PPM1J ZBTB8A ADAMTS9-AS1 FOXB1 SERINC5 CORIN
NANOS1 MORC4 LOC100289098 CYMP NICOL1 ZMYND12 P2RX4 SLC23A1 SDHAF4 ZNF449 C1orf226 KASH5 FHL3 PLEKHG3 IL32 LOC100505938 GPR17 SPRY1 LINC00173 WWC3 ARRDC3 CFAP53 NAA10 TPCN1 AJAP1
GADD45A ZNF554 FAM110B DCAKD C5 EFHD1 GPC2 FOXE3 DCDC2 GSTP1 RESF1 IFT140 GGACT RBM26-AS1 RNF146

Low expression (191):
TERB2, LALBA, GPC5, RPP30, COL6A6, MSH3, ZNF784, HSPB9, RSRC1, SSX5, MAT2A, TMEM100, ARMCX5-GPRASP2, H2BC17, POLE4, RSPH9, RFPL1, ZNF513, CTSC, SLITRK1, SRRT, BTBD8, HSPA8, C1orf216, UGT2A3,
GPRASP1, SRSF2, GP1BA, ZNF215, NEU2, NSUN7, TRIM52, SLC25A43, TFRC, FEN1, TRIQK, RXFP3, TMPRSS11E, RBM12, H2BC8, ZNF594, AQP11, INO80D, EGF, ACOT6, INPP1, NQO1, CCDC91, PDS5B, DSG1,
SH3BGRL, CTAGE1, IGHV3-72, HLTF, SKA2, SCD, B3GALT2, GDAP1, RRAGB, YPEL4, ZIC4, CCDC28B, SIN3A, LRRC37A5P, CD207, RAB15, COX7B, GRB2, CRIPT, ADAMTS19, JPH4, CDH11, ZNF385D, SPATA9, UBAP2L,
RHOBTB3, SLC45A1, STK26, MAGED1, SMCR5, TMCO1, DSN1, HNRNPM, CROT, HLA-DOA, CIP2A, TP53TG1, UBE4B, PGK1, FAM20B, FKBP5, OTULINL, ALKBH3, WFDC11, TMEM42, GCSAML, BTG3, LINC00526, LRRC15, TEX55,
MCMDC2, ARMCX5, MUC12, STMN2, SRSF6, RNASEH2C, STK32A, KCNH2, CSH2, PLVAP, STOM, RBM14, HORMAD1, TMEM101, CCNB2, SMC4, STARD7, LINC00029, AK2, PCLAF, VANGL2, SMC2, DENND4A, SPI1, FCRLA,
CCNE2, SP1, TUSC1, GPRASP3, FAM171B, NNT, C10orf90, E2F1, TUBA1B, COXFA4, RPL23AP32, SRSF5, RBM3, TRAF5, OSTCP1, LSM3, DNAJA1, NXPE3, CIT, SFPQ, TMCO2, SPMIP4, EGR3, EBF4, H2AC16,
ATP6V1B2, MBNL1, MID1IP1, B2M, RBX1, REG1A, NDRG4, CARNMT1, SLC13A4, MRGPRX1, SLC38A6, HTR1F, GMFG, SQLE, TNP2, ESRG, HEATR9, ANKRD60, G3BP1, FREY1, ACAT2, GALNT5, IDI1, TRERF1, TPM3,
PCBP1, RANBP9, TACC1, LRRC70, ASCL1, CLRN1-AS1, HOXD9, ARAP3, TMCO4, VSX1, SHCBP1, MSH6, FDFT1, POM121L9P, RGS2, TMPRSS11B
